Organism: Homo sapiens
Source: Harmonizome dataset Reactome Pathways 2024
Set type: pathway
Association: protein-pathway associations from curated pathways
Measurement: association by literature curation

Genes (21):
- STAT3 (signal transducer and activator of transcription 3)
- PTPN11 (protein tyrosine phosphatase non-receptor type 11)
- TBK1 (TANK binding kinase 1)
- PTPN9 (protein tyrosine phosphatase non-receptor type 9)
- IL18R1 (interleukin 18 receptor 1)
- SMAD3 (SMAD family member 3)
- SIGIRR (single Ig and TIR domain containing)
- PTPN18 (protein tyrosine phosphatase non-receptor type 18)
- IL18BP (interleukin 18 binding protein)
- PTPN6 (protein tyrosine phosphatase non-receptor type 6)
- PTPN12 (protein tyrosine phosphatase non-receptor type 12)
- CASP1 (caspase 1)
- PTPN4 (protein tyrosine phosphatase non-receptor type 4)
- PTPN20 (protein tyrosine phosphatase non-receptor type 20)
- PTPN13 (protein tyrosine phosphatase non-receptor type 13)
- PTPN2 (protein tyrosine phosphatase non-receptor type 2)
- PTPN5 (protein tyrosine phosphatase non-receptor type 5)
- PTPN14 (protein tyrosine phosphatase non-receptor type 14)
- PTPN23 (protein tyrosine phosphatase non-receptor type 23)
- IL37 (interleukin 37)
- PTPN7 (protein tyrosine phosphatase non-receptor type 7)

Gene list: Interleukin-37 signaling
Link: https://reactome.org/PathwayBrowser/#/R-HSA-9008059
